congenital variant of Rett syndrome
Homo sapiens, Alliance of Genome Resources disease annotations

A pervasive developmental disorder characterized by microcephaly, developmental delay, severe cognitive disabilities, early-onset dyskinesia and hyperkinetic movements, stereotypies, epilepsy, and cerebral malformation that has material basis in heterozygous mutation in the FOXG1 gene on chromosome 14q13, encoding forkhead box protein G1.

Identifier: DOID:0070657
Synonyms: atypical Rett syndrome; FOXG1 DISORDER; FOXG1-RELATED CONDITION; FOXG1-RELATED DISORDERS; FOXG1 syndrome; Rett syndrome, congenital variant
Parent terms: is a autosomal dominant disease; is a pervasive developmental disorder; is a Rett syndrome
Evidence codes: IAGP association of genotype and phenotype; IEA electronic annotation

Associated genes (1):
- FOXG1 (forkhead box G1): implicated, IAGP | implicated via orthology, IEA based on Foxg1 (Mmu)
